# RNA phosphodiester bond hydrolysis

Organism: Homo sapiens
Source: Harmonizome dataset GO Biological Process Annotations 2023
Set type: biological process
Association: gene-biological process associations from curated gene annotations
Measurement: association by literature curation

The RNA metabolic process in which the phosphodiester bonds between ribonucleotides are cleaved by hydrolysis. (Gene Ontology, GO_0090501)

Genes (29):
- ZC3H12B (zinc finger CCCH-type containing 12B)
- RNASE1 (ribonuclease A family member 1, pancreatic)
- RNASE6 (ribonuclease A family member 6)
- NUDT16 (nudix hydrolase 16)
- NYNRIN (NYN domain and retroviral integrase containing)
- XRN1 (5'-3' exoribonuclease 1)
- PDE12 (phosphodiesterase 12)
- CPSF3 (cleavage and polyadenylation specific factor 3)
- RNASE2 (ribonuclease A family member 2)
- PARN (poly(A)-specific ribonuclease)
- LACTB2 (lactamase beta 2)
- KHNYN (KH and NYN domain containing)
- CSTF3 (cleavage stimulation factor subunit 3)
- RPP30 (ribonuclease P/MRP subunit p30)
- TRIR (telomerase RNA component interacting RNase)
- ERN1 (endoplasmic reticulum to nucleus signaling 1)
- PCF11 (PCF11 cleavage and polyadenylation factor subunit)
- ELAC1 (elaC ribonuclease Z 1)
- NHP2 (NHP2 ribonucleoprotein)
- RNASEH1 (ribonuclease H1)
- DICER1 (dicer 1, ribonuclease III)
- POP7 (POP7 ribonuclease P/MRP subunit)
- ZC3H12D (zinc finger CCCH-type containing 12D)
- POP1 (POP1 ribonuclease P/MRP subunit)
- SLFN14 (schlafen family member 14)
- TOE1 (target of EGR1, exonuclease)
- ZC3H12A (zinc finger CCCH-type containing 12A)
- ANG (angiogenin)
- ZC3H12C (zinc finger CCCH-type containing 12C)

Link: http://amigo.geneontology.org/amigo/term/GO_0090501
